Disease: Reflex, Ankle, Absent
Species: Homo sapiens
Database: DisGeNET, all sources
UMLS: C0558845
Class: Finding

Score 0.3 or more (5):
- ABAT (4-aminobutyrate aminotransferase)
- CHRNB2 (cholinergic receptor nicotinic beta 2 subunit)
- PMP22 (peripheral myelin protein 22)
- ATXN7 (ataxin 7)
- TTPA (alpha tocopherol transfer protein)

Score 0.1 to 0.3 (28):
SLC25A4, CAPN3, DYNC1H1, HARS1, HINT1, ATXN3, MRE11, PDK3, POLG, ALDH18A1, TTN, VCP, DYSF, SQSTM1, MYOT, MFN2, GNE, ATP6AP2, POLG2, ARL6IP1, PLEKHG4, SACS, RRM2B, KLHL9, TWNK,
OPA3, C19orf12, TTN-AS1
